microRNA: rno-miR-23b-5p
Species: Rattus norvegicus
Database: miRDB v6.0
Method: targets predicted by MirTarget, scored from 50 to 100; a score above 80 is most likely real

Predicted targets, score 80 to 90 (20):
- Alx4 (ALX homeobox 4)
- Gpr61 (G protein-coupled receptor 61)
- Hk1 (hexokinase 1)
- Exoc6b (exocyst complex component 6B)
- Adss2 (adenylosuccinate synthase 2)
- Ifi44 (interferon-induced protein 44)
- Cdk2ap2 (cyclin-dependent kinase 2 associated protein 2)
- Rnf187 (ring finger protein 187)
- Epb41l5 (erythrocyte membrane protein band 4.1 like 5)
- Mis18bp1 (MIS18 binding protein 1)
- Tbx19 (T-box transcription factor 19)
- Sgcd (sarcoglycan, delta)
- Rngtt (RNA guanylyltransferase and 5'-phosphatase)
- Acot1 (acyl-CoA thioesterase 1)
- Khdrbs2 (KH RNA binding domain containing, signal transduction associated 2)
- Slitrk5 (SLIT and NTRK-like family, member 5)
- Cemip2 (cell migration inducing hyaluronidase 2)
- Spata25 (spermatogenesis associated 25)
- Aif1l (allograft inflammatory factor 1-like)
- Hdac2 (histone deacetylase 2)

Predicted targets, score 90 to 100 (9):
Dio1, Dnajb13, Drd2, Epcip, Gnb2, Pank3, Pcmtd2, Pde7a, Rbm18
